eukaryotic translation initiation factor 3 complex, eIF3e (GO:0071540)
Homo sapiens, miEAA, GO Annotations indirect mature

microRNAs (7):
- hsa-miR-484
- hsa-miR-155-5p
- hsa-miR-92b-3p
- hsa-miR-16-5p
- hsa-miR-488-3p
- hsa-miR-18a-3p
- hsa-let-7c-5p
